Aplasia/Hypoplasia of the iris
Homo sapiens, Enrichr library DisGeNET

Set type: genes associated with a disease
Resource: https://www.disgenet.org

Genes (19):
TMEM231 PAX6 FOXC1 TMEM107 CSPP1 WT1 CC2D2A RPGRIP1L PITX2 B9D1 B9D2 TMEM216 WDPCP TCTN2 CEP290 RPGRIP1 MKS1 BDNF TMEM67
